Gene set: Familial platelet disorder with associated myeloid malignancy ORPHA:71290
Species: Homo sapiens
Database: Enrichr library Orphanet Augmented 2021
Set type: genes associated with a disease
Resource: http://www.orphadata.org/

Genes (103):
DAPP1, SFT2D2, IFI16, MR1, EVI2B, NMI, HACD4, KLHL6, KCTD18, IRAK4, CASP4, TRIM38, CD44, NLRC5, CD84, PHF11, BOD1L1, CNTRL, ROCK1, LRRFIP1, POLK, ATXN7, IQGAP1, SAMD9L, ZNF800,
DDX60L, MBNL1, IRF1, DPYD, CENPC, SCAF11, SAMD9, BRD10, ERBIN, PHF20L1, DCLRE1C, ACAP2, ERAP2, SP110, XRN1, REL, ALPK1, CMAHP, ELK4, ETV6, LY75, TAOK3, RREB1, USF3, CARD6,
NABP1, XAF1, KDM5A, VCPIP1, CASP8, NIPBL, STK17B, GIT2, ANKRD26, VPS13C, VPS13B, TUT7, TMEM154, RUNX2, GBP3, ITSN2, TET2, ERAP1, ELF1, ANKRD12, ZFC3H1, CGAS, PLEKHA2, NFKBIZ, BAZ1A,
RGS17P1, FAM111A, RNF213, SLFN12L, TMEM106A, CEP350, CRACR2A, DTX3L, ZNFX1, NIN, ZC3HAV1, DENND4A, LYST, TMF1, SP100, PHC3, PTPN22, PIK3CG, APOL6, CFLAR, SP140L, LNPEP, CIITA, RUNX1, GANC,
RC3H1, SETX, PARP14
